# vitamin transmembrane transport

Organism: Mus musculus
Source: miEAA, miRPathDB GO Biological process mature

microRNAs (2):
- mmu-miR-141-3p
- mmu-miR-200a-3p
